Organism: Sus scrofa
Source: Gene Ontology annotations
Aspect: biological process
Evidence codes: IBA biological aspect of ancestor; IDA direct assay; IEA electronic annotation

Genes annotated directly (1):
- GFAP (glial fibrillary acidic protein): involved in, IDA PMID:20797626; IBA; IEA

Further genes annotated to more specific terms (4):
- PLK3 (polo like kinase 3)
- SNCA (synuclein alpha)
- SNRNP70 (small nuclear ribonucleoprotein U1 subunit 70)
- CTSA (cathepsin A)

GO term: regulation of chaperone-mediated autophagy
Any process that modulates the frequency, rate or extent of chaperone-mediated autophagy.
Identifier: GO:1904714
Parent terms: is a regulation of autophagy; is a regulation of protein catabolic process
Regulates: regulates chaperone-mediated autophagy
Child terms with annotated genes: negative regulation of chaperone-mediated autophagy (3); positive regulation of chaperone-mediated autophagy (1)
